Kinase: MINK1 (misshapen like kinase 1)
Species: Homo sapiens
Database: KEA3, STRING library
Content: functional partners from STRING

Associated proteins (737):
FBXL19, LIMS4, PSMA8, KIF2C, PAF1, IL33R, FLNB, HLA-A, RNF41, TESK1, SHANK1, MRAP, MYRF, RAC3, PPIB, ACAP3, KCNIP2, KLC2, ANTXR2, WIZ, ANP32A, SRPK2, PPP1R16B, C9orf43, NME1,
WDR11, PPP2CB, EIF4G2, PPP2R5E, TNFAIP8, PPT1, PPP2R1B, RAP2A, FLI1, ARPC2, PPP1CB, ARHGAP15, MASTL, PPP2R3C, TUBA1B, NOTCH2NLA, JAG2, LMNB2, SAP30BP, PATJ, MORN5, ALDOC, NLN, KIF4A, DGKI,
CLASP2, ARHGAP31, TRMT6, RIMS1, ATP6V1A, DDX10, CABIN1, TBC1D9B, BAIAP2, CNKSR2, SPTBN2, CEP170B, IL1R2, DNAJB2, USP5, DEGS1, NANOS2, MYH10, CIP2A, MED12, PLK1, CLUH, PLEC, SKA2, CSNK1D,
ESPL1, NFKB2, FKBP1B, NFXL1, FKBP8, GAK, CRY1, KIFC2, DOCK7, ENSA, ZNF706, COMT, PPP6R2, TSC22D4, IL2, PPP2R2C, MAP3K11, GCN1, DDO, SRPK3, SURF4, BRD2, PIM3, KIFAP3, TNRC18,
SCAF1, CDC42BPB, NCOA6, RAC2, PPP5C, ZBTB7B, NBEAL2, TOR1A, TPM1, DDX47, CD86, YAP1, AKAP13, SETBP1, EEIG2, DLG4, SLC7A1, HIRA, DHX29, EPYC, PAK5, ARID4B, MAP3K5, PRKCA, GYS1,
LNX1, NEFM, FOXO4, RAB11A, MAP2K7, CDC14A, RNF149, FRYL, APPL2, CCNA2, TSC2, NEURL4, PPP2R2D, ANKRD52, NOP2, MLLT11, TP53, KCNC1, PRICKLE1, DNM1, PPEF1, YWHAB, ZNF410, MAP4K5, ATF4,
RBM27, LONRF2, FSCN2, MTFR1L, ARR3, CHRNB1, PPME1, BIN1, ERBB3, TCF7L1, NOTCH3, CSNK1A1L, DVL2, MAPK11, AKAP1, TSC22D2, DVL3, BOD1, ALDOA, PDZRN3, EHBP1L1, EEF2K, DVL1, DRD2, PRRC2B,
ACTR1B, SRC, EDA, IRAK1BP1, ADGRL3, NUDT6, ADGRL2, COMMD7, FTSJ3, C1QL1, TRAF3, PRKAR1B, ARRB2, CCDC138, PBOV1, PTPRK, YWHAZ, SEMA4A, SNRPG, PPP1R9B, GRIN1, TWNK, CRY2, CHD8, ZNF653,
ABI1, PTPA, NFKB1, A1BG-AS1, PLEKHA5, PRKCB, MAPK10, TCF4, RAPGEF2, PABPC1, SUPT16H, PPP2R5A, JUN, CIT, MMAB, SGTB, MAPK8IP3, TAF6, SIX5, CDK1, DENND4B, TSC22D1, CELSR2, DTX3, TPX2,
MAPK1, ACTA2, LST1, RHOU, LDB1, DGKZ, PLEKHA4, MIDEAS, PPP2R5B, AKAP12, CGRRF1, MYF6, RNF11, AKT1, PPP1CA, PRPF38B, ATM, DLG2, PTPRS, NPAS2, NGEF, RASSF8, FOXP4, FKBP1C, RNF220,
UBN1, SBF1, CASP3, TNR, ASB13, HADHB, TRAF6, MAP3K10, H1-0, STRIP2, HSPA12A, NRG1, STRAP, WEE1, PTPRD, TGFBR1, MPRIP, RAB20, DDX31, STK40, GAPDH, PPP2R1A, SHISA7, CTTN, MAP3K7,
MORN4, CDC20, KMT2D, NOTCH2, RSPH1, NCK1, CDC25C, JPH1, CAMTA2, ZBTB41, RNF151, MTSS2, SURF2, GRIA2, SYNGAP1, AP2A1, RBL1, MAPKAPK2, MAP3K14, TSHZ3, GANAB, SNAI2, RYR3, TBKBP1, KTN1,
TOR1B, TCF7L2, AHNAK, NRBP2, CEP55, HNRNPL, PPP4R1, ZNF395, PABIR1, RHOBTB3, LIMS3, ACVR1C, SULT1E1, RBMS2, ZNF865, MAP3K9, TRAF1, PKP4, KDM5B, RASGEF1C, DLG5, RALA, CTBP1, AGAP2, SGO1,
CHRNG, DCLK1, STRN3, SPTAN1, MAP2K6, BICD1, PIEZO1, TBCD, CAPN3, RALB, MPHOSPH8, PPP1R1B, GRIA3, LIMS2, PPP1R12B, CFAP97, PTBP1, LMNTD2, ZMIZ2, PPP3CC, UTRN, TICAM1, PPP4R4, DCHS1, ECHDC3,
RAB11B, RPS6KA4, CSMD2, KCNH2, JPH4, MORN3, OLFM2, RAP2C, NEUROD6, CHD3, AGPAT1, NLK, ANKRD2, SHANK2, ERBB2, KIF1C, ACVR1, EPDR1, GIT1, KDM5A, JUND, LATS1, CAST, MAP2K3, PPP1R7,
BRD3, ILK, CDC42BPG, STK10, PPP2R3B, PAFAH1B1, NSMAF, TOM1L2, DUSP23, UBR5, SRP72, MYH9, NOSIP, CD80, ANK3, CAP2, CNOT12, ENTPD4, TIPRL, PILRB, GRIA4, BAZ1A, KIF5B, RFX3, AJUBA,
PPP6C, NCK2, ARHGEF25, CROT, MORN1, GOLGA4, MAPK3, ATP6V1B2, RHOC, FOXP2, RHOBTB2, CCDC71, CTDP1, PPP6R3, CACNB1, ALS2, TRAF2, ARHGEF40, GRB7, NDUFB9, ZNF300, FAM53B, RSPH10B2, PRORP, FOXP3,
JPH2, TRIO, LIMS1, ARHGAP33, LONRF3, MIB2, PRKCG, PPP6R1, MRTFA, GRIA1, DDX55, CHERP, TANC2, IER5, CERK, MAP7D1, HLA-C, WDR81, BUB1B, IL1RAPL2, PPP2R5D, IQSEC2, BCL11B, TRAF7, ARAP1,
PLEKHG4B, EPB41L2, HDAC10, NRBP1, SLC35F3, JAG1, PLXNB2, NDUFA5, SMIM1, CAP1, ABTB1, SART1, TIPE1, DNAJC6, ATN1, SH3GL2, AMER2, CASKIN1, CTBP2, ARVCF, TBL1XR1, NDUFB4, LZTS3, TAOK1, TRPS1,
MAP3K21, TEX264, ELAPOR1, TRIL, ERGIC1, CDCA2, SRGAP3, CACNA2D1, ACVR1B, RAC1, DGKQ, CDC42, MYBBP1A, SAG, BMPR1A, SEPTIN1, DYNLT1, TRIP6, SCRIB, TNIP2, PPP2R2B, TANC1, PPP4R2, FMO2, FAIM2,
MAP2K4, AGRN, NAV1, DNAJA3, TNFRSF25, DUSP2, TXN, INCENP, DLG1, FSCN1, PPP1R15A, FBXO5, ADCY7, PPP2R3A, HRAS, GRINA, MYL6, IP6K1, HS2ST1, DLGAP1, HLA-B, MAGI2, NOTCH1, CCDC43, TLR7,
JPH3, MAP4K2, TRAF5, EHMT2, KMT2C, KCNQ1, RHOB, PDZRN4, TICRR, GRIN2A, CTNNB1, TSC1, ABL1, CPT1A, PNRC1, MOB4, ANKRD17, NEDD4, KALRN, FKBP15, LTV1, SLMAP, PPP4C, PCNT, P4HA1,
HHAT, PPP2R5C, TSEN15, STRN, SPAG16, BRD4, NLGN2, TNFRSF10A, KCNN3, KMT2B, MUC13, PPP2CA, SARM1, HSF1, GNB2, DLK1, N4BP3, PHLPP2, ADAM7, BCR, NSF, INSRR, DCHS2, NDOR1, CACNB4,
TRIM28, CHRNE, RHOJ, PPP2R2A, NOS1, BPIFC, SLC3A2, U2SURP, EGFR, PTBP2, CFLAR, RHOA, GSK3B, PTPRF, SIGIRR, BICD2, GMPS, ATF5, PPP1R12C, SMAD2, IQSEC1, NDUFA6, SIKE1, EEIG1, LZTS2,
NSD2, PDZD2, LPP, ANAPC2, PFDN1, DDX18, PTPRA, AMZ1, MATR3, PXN, RSU1, FGFR1OP2, PIP5K1C, TPM3, TRIM3, TBC1D31, CDCA8, DLG3, MBP, SRPK1, MAPK4, REV3L, NAA15, CRB2, DAO,
PLEKHG4, TRAF4, MAP4K3, ARRB1, CRB1, UFD1, PDE4DIP, GRIK2, AOAH, TMEM259, KSR2, PPP1R12A, PEX6, ZER1, HTT, LMNA, LEMD2, FMO5, TTC23, PRKACA, HSPE1-MOB4, MAP1B, ARHGEF2, EYS, MYC,
CDC16, PNPLA6, GRHL3, CTTNBP2NL, NFKBIE, ZMIZ1, MAP4K4, SRSF6, ACHE, RSPH10B, KIF2A, TAOK2, NUP153, UBN2, PTTG1, IL1RAPL1, TBC1D8, STRN4, CHST14, LCMT1, ALS2CL, PPA1, LRP5, CCNG1, DBNL,
STK11, TRAF3IP2, GLG1, TSPOAP1, CALM3, THRA, NOS3, POGZ, TSHZ1, PPIC, PCM1, TMEM127, PPP3R1, ANKHD1, GAS2L1, JUNB, IGBP1, CNN2, ARPP19, AP2A2, WASF1, CCDC106, PTBP3, FKBP1A, ANKRD44,
BCL3, MAPK8, PDE1B, NUP107, BRINP1, CORO2B, RIPK4, ARCN1, SPHK2, SET, PRKAA1, STRIP1, BMPR1B, IQGAP2, PILRA, PADI4, RANBP2, SSH3, CLDN9, SURF1, DIS3L2, LDB2, CEL, OSCP1, MIS18A,
CDC14B, MACF1, PPP1CC, KNL1, CALCOCO1, WDFY3, LATS2, SRCAP, IDUA, GAS2L2, CTNND1, MAPK9
